GOBP_HYPOTONIC_RESPONSE
Mus musculus, MSigDB 2026.2.Mm, GO biological process

hypotonic response

Exact source: GO:0006971

Members (13):
- Aqp5 (aquaporin 5)
- Cab39 (calcium binding protein 39)
- Clcn2 (chloride channel, voltage-sensitive 2)
- Fbp1 (fructose bisphosphatase 1)
- Itga2 (integrin alpha 2)
- Mylk (myosin, light polypeptide kinase)
- Pck1 (phosphoenolpyruvate carboxykinase 1, cytosolic)
- Slc12a5 (solute carrier family 12, member 5)
- Slc12a6 (solute carrier family 12, member 6)
- Slc4a11 (solute carrier family 4, sodium bicarbonate transporter-like, member 11)
- Stk39 (serine/threonine kinase 39)
- Trpv4 (transient receptor potential cation channel, subfamily V, member 4)
- Tspo (translocator protein)
